# Lam (Lamin)

Organism: Drosophila melanogaster
Source: ChIP-Atlas target genes
Method: ChIP-seq peaks within 1 kb of the transcription start site, averaged over public experiments; at most 1,000 genes are listed

Genes ranked by mean peak score (115):
ORY, CG43711, Ste12DOR, TM4SF, Muc30E, His4:CG33909, His4:CG33905, His4:CG33903, His4:CG33901, His4:CG33889, His4:CG33887, His4:CG33885, His4:CG33883, His4:CG31611, His3:CG33866, His3:CG33863, His3:CG33860, His3:CG33857, His3:CG33854, His3:CG33851, His3:CG33848, His3:CG33845, His3:CG33842, His3:CG33839, His3:CG33836,
His3:CG33833, His3:CG33815, His3:CG33812, His3:CG33809, His3:CG33806, His3:CG33803, His3:CG31613, Pp1-Y1, His1:CG33864, His1:CG33849, His1:CG33846, His1:CG33843, His1:CG33840, His1:CG33837, His2B:CG33876, His2B:CG33874, His2B:CG33872, SK, His1:CG33813, His1:CG31617, Ste:CG33247, Ste:CG33237, Ubi-p63E, His2B:CG33910, His2B:CG33908,
His2B:CG33906, His2B:CG33904, His2B:CG33902, His2B:CG33900, His2B:CG33898, His2B:CG33896, His2B:CG33894, His2B:CG33892, His2B:CG33890, His2B:CG33888, His2B:CG33886, His2B:CG33884, His2B:CG33882, His2B:CG33880, His2B:CG33878, His2B:CG33870, His3:CG33830, His3:CG33827, His3:CG33824, His3:CG33821, His3:CG33818, SteXh:CG42398, Ste:CG33243, Ste:CG33239, Ste:CG33236,
His1:CG33801, Hsp70Ba, Ste:CG33238, CG14692, speck, Maf1, His2B:CG33868, His2A:CG33865, His2A:CG33862, His2A:CG33850, His2A:CG33847, His2A:CG33844, His2A:CG33841, His2A:CG33838, His2A:CG33835, His2A:CG33832, Ste:CG33246, CG11883, CG32816, CG42395, CG42336, His1:CG33804, Reg-2, CG15399, CG7741,
Mitf, bol, His2A:CG33808, su(w[a]), His2A:CG33859, His2A:CG33856, His2A:CG33853, aux, kl-5, CG18545, CG7900, rho, udd, Cul4, Cyp309a1
